microRNA set: Zfp518b
Species: Mus musculus
Database: miEAA, miRTarBase mature

microRNAs (12):
mmu-miR-1187, mmu-miR-1198-5p, mmu-miR-344d-3p, mmu-miR-344e-3p, mmu-miR-410-3p, mmu-miR-466a-5p, mmu-miR-466e-5p, mmu-miR-466f-3p, mmu-miR-466p-5p, mmu-miR-467f, mmu-miR-511-3p, mmu-miR-669f-3p
